Organism: Homo sapiens
Source: miEAA, NPInter precursor

microRNAs (9):
hsa-mir-148a, hsa-mir-148b, hsa-mir-191, hsa-mir-222, hsa-mir-24-1, hsa-mir-30c-1, hsa-mir-411, hsa-mir-421, hsa-mir-6807

microRNA set: TPRKB
